elevated serum creatinine
Homo sapiens, Harmonizome dataset HPO Gene-Disease Associations

An increased amount of creatinine in the blood. (Human Phenotype Ontology, HP_0003259)

Link: http://compbio.charite.de/hpoweb/showterm?id=HP:0003259
Set type: phenotype
Association: gene-phenotype associations by mapping disease genes to disease phenotypes
Measurement: association by data aggregation

Genes (7):
HNF1B, WDR19, ELP1, ADAMTS13, INVS, FAN1, MUC1
